Organism: Sus scrofa
Source: Gene Ontology annotations
Aspect: biological process
Evidence codes: IEA electronic annotation

Genes annotated directly (1):
- FOXC1 (forkhead box C1): involved in, IEA

Further genes annotated to more specific terms (14):
EDNRA PROM1 MYO1E CD34 JAG1 FOXJ1 PECAM1 CD24 PTPRO KLF15 WT1 EDN1 NPHS2 NPHS1

GO term: glomerular epithelium development
The process whose specific outcome is the progression of the glomerular epithelium over time, from its formation to the mature structure. The glomerular epithelium is an epithelial tissue that covers the outer surfaces of the glomerulus. The glomerular epithelium consists of both parietal and visceral epithelium. Metanephric glomerular parietal epithelial cells are specialized epithelial cells that form tight junctions as a barrier to protein transport. A metanephric glomerular visceral epithelial cell is a specialized epithelial cell that contains 'feet' that interdigitate with the 'feet' of other glomerular epithelial cells in the metanephros.
Identifier: GO:0072010
Parent terms: is a nephron epithelium development; part of glomerulus development
Child terms with annotated genes: glomerular endothelium development (4); metanephric glomerular epithelium development (1); glomerular epithelial cell differentiation (12)
